Organism: Homo sapiens
Source: miEAA, miRTarBase mature

microRNAs (20):
hsa-miR-548aw, hsa-miR-32-3p, hsa-miR-548x-5p, hsa-miR-19b-3p, hsa-miR-1468-3p, hsa-miR-3662, hsa-miR-484, hsa-miR-6516-3p, hsa-miR-548f-5p, hsa-miR-6750-3p, hsa-miR-548aj-5p, hsa-miR-548g-5p, hsa-miR-93-5p, hsa-miR-1306-5p, hsa-miR-580-5p, hsa-miR-4698, hsa-miR-19a-3p, hsa-miR-2276-3p, hsa-miR-4764-3p, hsa-miR-4772-3p

microRNA set: MED12L
